# TESK1

Organism: Homo sapiens
Source: miEAA, miRTarBase mature

microRNAs (4):
hsa-miR-26b-5p hsa-miR-32-5p hsa-miR-92a-3p hsa-miR-92b-3p
